Organism: Homo sapiens
Source: Enrichr library Rare Diseases GeneRIF Gene Lists
Set type: genes associated with a disease
Resource: https://www.ncbi.nlm.nih.gov/gene/about-generif

Genes (104):
- ECHS1 (enoyl-CoA hydratase, short chain 1)
- FTMT (ferritin mitochondrial)
- SLC25A4 (solute carrier family 25 member 4)
- SLC25A46 (solute carrier family 25 member 46)
- MT-ND1 (mitochondrially encoded NADH dehydrogenase 1)
- CPT2 (carnitine palmitoyltransferase 2)
- MMUT (methylmalonyl-CoA mutase)
- SOD2 (superoxide dismutase 2)
- TK2 (thymidine kinase 2)
- MT-CO1 (mitochondrially encoded cytochrome c oxidase I)
- HADHA (hydroxyacyl-CoA dehydrogenase trifunctional multienzyme complex subunit alpha)
- UCP1 (uncoupling protein 1)
- PANK2 (pantothenate kinase 2)
- NDUFV2 (NADH:ubiquinone oxidoreductase core subunit V2)
- SDHA (succinate dehydrogenase complex flavoprotein subunit A)
- ACADVL (acyl-CoA dehydrogenase very long chain)
- SDHB (succinate dehydrogenase complex iron sulfur subunit B)
- BCS1L (BCS1 ubiquinol-cytochrome c reductase complex chaperone)
- ALDH2 (aldehyde dehydrogenase 2 family member)
- SLC25A15 (solute carrier family 25 member 15)
- MAOA (monoamine oxidase A)
- PPARGC1A (PPARG coactivator 1 alpha)
- LRPPRC (leucine rich pentatricopeptide repeat containing)
- PCCB (propionyl-CoA carboxylase subunit beta)
- AFG3L2 (AFG3 like matrix AAA peptidase subunit 2)
- MMAA (metabolism of cobalamin associated A)
- SLC25A13 (solute carrier family 25 member 13)
- CHCHD10 (coiled-coil-helix-coiled-coil-helix domain containing 10)
- OPA1 (OPA1 mitochondrial dynamin like GTPase)
- MT-ND2 (mitochondrially encoded NADH dehydrogenase 2)
- MT-ATP6 (mitochondrially encoded ATP synthase 6)
- SDHD (succinate dehydrogenase complex subunit D)
- ACAT1 (acetyl-CoA acetyltransferase 1)
- RECQL4 (RecQ like helicase 4)
- ETHE1 (ETHE1 persulfide dioxygenase)
- POLG (DNA polymerase gamma, catalytic subunit)
- ATM (ATM serine/threonine kinase)
- ACADM (acyl-CoA dehydrogenase medium chain)
- MT-TK (mitochondrially encoded tRNA lysine)
- AGXT (alanine--glyoxylate aminotransferase)
- TMEM70 (transmembrane protein 70)
- TWNK (twinkle mtDNA helicase)
- ADH1B (alcohol dehydrogenase 1B (class I), beta polypeptide)
- NDUFS4 (NADH:ubiquinone oxidoreductase subunit S4)
- ATXN3 (ataxin 3)
- RMRP (RNA component of mitochondrial RNA processing endoribonuclease)
- CLN3 (CLN3 lysosomal/endosomal transmembrane protein, battenin)
- NDUFS1 (NADH:ubiquinone oxidoreductase core subunit S1)
- MT-ND4 (mitochondrially encoded NADH dehydrogenase 4)
- HTRA2 (HtrA serine peptidase 2)
- MT-CO2 (mitochondrially encoded cytochrome c oxidase II)
- STAR (steroidogenic acute regulatory protein)
- TP53 (tumor protein p53)
- MFN2 (mitofusin 2)
- MT-ND6 (mitochondrially encoded NADH dehydrogenase 6)
- MT-ND3 (mitochondrially encoded NADH dehydrogenase 3)
- NDUFS2 (NADH:ubiquinone oxidoreductase core subunit S2)
- C19orf12 (chromosome 19 open reading frame 12)
- CHCHD2 (coiled-coil-helix-coiled-coil-helix domain containing 2)
- HSPD1 (heat shock protein family D (Hsp60) member 1)
- OPA3 (outer mitochondrial membrane lipid metabolism regulator OPA3)
- TFAM (transcription factor A, mitochondrial)
- GDAP1 (ganglioside induced differentiation associated protein 1)
- NOTCH3 (notch receptor 3)
- REEP1 (receptor accessory protein 1)
- SNCA (synuclein alpha)
- PARK7 (Parkinsonism associated deglycase)
- SCO2 (synthesis of cytochrome C oxidase 2)
- MPV17 (mitochondrial inner membrane protein MPV17)
- MAPT (microtubule associated protein tau)
- SLC25A1 (solute carrier family 25 member 1)
- AIFM1 (apoptosis inducing factor mitochondria associated 1)
- UCP2 (uncoupling protein 2)
- BAX (BCL2 associated X, apoptosis regulator)
- SUCLG1 (succinate-CoA ligase GDP/ADP-forming subunit alpha)
- SUCLA2 (succinate-CoA ligase ADP-forming subunit beta)
- SURF1 (SURF1 cytochrome c oxidase assembly factor)
- FXN (frataxin)
- PPOX (protoporphyrinogen oxidase)
- SPG7 (SPG7 matrix AAA peptidase subunit, paraplegin)
- APOE (apolipoprotein E)
- MMAB (metabolism of cobalamin associated B)
- MT-ND5 (mitochondrially encoded NADH dehydrogenase 5)
- PRKN (parkin RBR E3 ubiquitin protein ligase)
- TAFAZZIN (tafazzin, phospholipid-lysophospholipid transacylase)
- ETFDH (electron transfer flavoprotein dehydrogenase)
- MT-TL1 (mitochondrially encoded tRNA leucine 1 (UUA/G))
- MTRFR (mitochondrial translation release factor in rescue)
- CHKB (choline kinase beta)
- NFE2L2 (NFE2 like bZIP transcription factor 2)
- LONP1 (lon peptidase 1, mitochondrial)
- HPRT1 (hypoxanthine phosphoribosyltransferase 1)
- ALAS2 (5'-aminolevulinate synthase 2)
- SLC25A38 (solute carrier family 25 member 38)
- HTT (huntingtin)
- PINK1 (PTEN induced kinase 1)
- ACAD9 (acyl-CoA dehydrogenase family member 9)
- SLC25A12 (solute carrier family 25 member 12)
- APP (amyloid beta precursor protein)
- DRD2 (dopamine receptor D2)
- ATP13A2 (ATPase cation transporting 13A2)
- ACADS (acyl-CoA dehydrogenase short chain)
- MTHFR (methylenetetrahydrofolate reductase)
- DNM1L (dynamin 1L)

Set: Mitochondrial genetic disorders
